Organism: Homo sapiens
Source: Probes & Drugs

Targets (14):
- BLM (BLM RecQ like helicase): biochemical pActivity 4.9
- CAWG_05553: cellular pActivity 5.56
- DNAC: biochemical pActivity 4.38
- FBXO3 (F-box protein 3): biochemical pActivity 5.05
- GAA (alpha glucosidase): biochemical pActivity 5.3
- HTT (huntingtin): biochemical pActivity 4.45
- JAK2 (Janus kinase 2): cellular pActivity 5.07
- KDM4E (lysine demethylase 4E): biochemical pActivity 5.5
- MAPK1 (mitogen-activated protein kinase 1): biochemical pActivity 4.4
- MAPT (microtubule associated protein tau): biochemical pActivity 4.8
- MPI (mannose phosphate isomerase): biochemical pActivity 4.53
- PKM (pyruvate kinase M1/2): biochemical pActivity 4.7
- POLB (DNA polymerase beta): biochemical pActivity 4.9
- SMN1 (survival of motor neuron 1, telomeric): biochemical pActivity 4.45

Compound: PD229633
